Organism: Homo sapiens
Source: Orphanet rare diseases and associated genes

Associated genes (3):
- NAIP (NLR family apoptosis inhibitory protein): modifying germline mutation, PMID:11912351
- SMN1 (survival of motor neuron 1, telomeric): disease-causing germline mutation(s), PMID:20301526
- SMN2 (survival of motor neuron 2, centromeric): modifying germline mutation, PMID:20301526

Disease: Proximal spinal muscular atrophy type 3
A rare genetic motor neuron disorder characterized by degeneration of alpha motor neurons in the spinal cord and lower brainstem manifesting between 18 months and 18 years of age and associated with slowly progressive, predominantly proximal muscle weakness. By definition, individuals with proximal spinal muscular atrophy (SMA) type 3 achieve independent ambulation before symptom onset, but ambulation may be lost over the course of the disease.
Identifier: ORPHA:83419
Parent terms: is a Proximal spinal muscular atrophy
